microRNA set: negative regulation of nuclease activity (GO:0032074)
Species: Homo sapiens
Database: miEAA, GO Annotations indirect mature

microRNAs (1):
hsa-miR-335-5p
